# protein localization to vacuole

Organism: Homo sapiens
Source: Harmonizome dataset GO Biological Process Annotations 2023
Set type: biological process
Association: gene-biological process associations from curated gene annotations
Measurement: association by literature curation

A process in which a protein is transported to, or maintained at, a location in a vacuole. (Gene Ontology, GO_0072665)

Genes (15):
- RTN4 (reticulon 4)
- GLMP (glycosylated lysosomal membrane protein)
- SZT2 (SZT2 subunit of KICSTOR complex)
- LAMTOR4 (late endosomal/lysosomal adaptor, MAPK and MTOR activator 4)
- SH3BP4 (SH3 domain binding protein 4)
- ATP13A2 (ATPase cation transporting 13A2)
- MFSD1 (major facilitator superfamily domain containing 1)
- GBP1 (guanylate binding protein 1)
- SH3GLB1 (SH3 domain containing GRB2 like, endophilin B1)
- KICS2 (KICSTOR subunit 2)
- CD81 (CD81 molecule)
- KPTN (kaptin, actin binding protein)
- LMBRD1 (LMBR1 domain containing 1)
- LAMTOR5 (late endosomal/lysosomal adaptor, MAPK and MTOR activator 5)
- RNF128 (ring finger protein 128)

Link: http://amigo.geneontology.org/amigo/term/GO_0072665
